Organism: Homo sapiens
Source: ChEA3 tissue library, hematopoietic
Content: genes co-expressed with the factor in samples of this tissue

Co-expressed genes (300):
RP11-126M14.1, OR1B1, RP11-109P14.2, HIGD1AP18, IGFL1P2, HACL1, AC104297.1, TUBB4BP1, MTCYBP10, RP11-70K10.2, RP11-260A9.1, MRPS17P5, KRTAP19-3, PRSS59P, VN1R6P, RP11-585K6.2, LYPLA2P2, RP11-421N10.1, AC007389.2, RP11-1072C15.7, AKAP19, CES1P2, OR2A41P, SALL4P1, RASAL2,
RP11-330C7.4, DCDC2B, CFAP57, RP11-32A1.2, RP1-107N3.1, RP11-134E15.1, BNIP3P34, SERPINA12, CCDC74B, AC005042.2, RP5-937E21.1, RP11-746P2.6, NRG2, RP5-1163L11.2, BTC, FDPSP4, U91328.2, CTD-2272G21.3, ADCY2, RP11-788A1.1, MALT1, GPM6BP3, MS4A10, DGKB, CTC-295J13.3,
UTS2B, FGGY, CTD-2320J21.1, ABHD1, ZNF200, GABARAPL3, RP11-403I13.9, KRTAP13-1, BIRC6, RP11-344N17.6, UBXN2A, AC007679.1, RP11-88L20.1, RP11-1217F2.22, SYT14, ZNF486, CCSER1, IGLVIVOR22-1, RPL23AP73, FGF1, RP11-562I5.1, IPO7P2, HTN1, KIAA2012, MTND4P19,
KRT8P20, FAUP2, RCC2P7, AC079753.5, TPMT, RPL31P41, ENSAP1, RP11-624J6.2, MTND1P26, OR4F28P, RP11-84O12.2, RP11-556I14.3, CACNA2D1, MTND1P17, RP11-728K20.1, SLC5A4, FOXL2NB, RP11-54J7.2, AP000859.4, ZZZ3, RP13-157F18.2, PDCL3P3, A2ML1, ST6GAL2, TIMM8BP2,
CDY11P, OR2P1P, RP11-162G10.1, ZNF589, RP11-443C10.3, OR7E85P, TMC2, RP5-884M20.4, ST3GAL2, LL22NC03-24A12.8, NDUFS5P6, SYS1-DBNDD2, PDE11A, TTC22, OR2H1, RP13-225O21.5, ABCA8, SPACA1, SNTN, RP11-356O22.4, ASB15, HMGN2P4, CTC-518B2.8, CEP126, RARRES2P9,
VTA1P1, ADGRD2, TCP11X2, RPL23AP29, ZNF847P, RP11-799D4.1, ETFRF1, FAM81A, GPR179, RP11-350G24.2, MRM3, HSP90AB7P, SCN3A, RP11-556O9.3, TMPRSS6, MTCO2P15, GRAMD4P2, METTL2A, KB-1980E6.2, VN1R107P, LRRC1, ABHD17AP9, RP11-415D17.1, IDE, CHRNB1,
MYL6P5, PDIA5, RP11-42L13.3, RP11-381O7.3, ARHGEF10, RBMY2FP, CTD-2503O16.3, SETP12, BRS3, FMO6P, KRT71, CAMK2N2, SORCS1, OR10J4, RP6-218J18.2, FAM135A, RP11-109F19.1, TPST2P1, GALNT10, PPIAP16, RP11-774G5.1, RP11-1003J3.1, ORC2, PPARG, PKNOX1,
RP11-65E10.1, CYCSP38, KRTAP10-3, CDC42EP2, AC010904.1, GAGE12E, RPL3L, FAM27B, RP11-782E2.2, DMBX1, IL38, SPTLC1P4, RP11-665C14.1, PTP4A1P5, DENND2C, CDCA4P2, BRWD1P3, FOXE3, PFN1P1, CTD-3216D2.4, RP11-432I13.6, SLC47A2, KRT20, PIN1P1, RP11-574E24.3,
FGFR1OP2P1, GAPDHP36, RP11-313C15.2, CTAGE3P, RPL7P55, SUZ12P1, RP11-586D5.3, YY2, CHN1, KLF2P1, C4BPA, ERHP1, MTCO3P28, ZFR2, PAX1, APBA1, RP5-1099C19.2, PRELID2, ZFP41, HSPE1P20, RP11-212J19.1, TCP11X3P, RP3-431P23.2, MAGEA5P, PDE4DIPP4,
RP3-481F12.1, ZNF70, NRP1, RP11-465K4.4, AC087651.2, AC092580.1, ERVFRD-1, LL22NC03-84E4.13, MARCHF1, RP11-379B18.1, VN1R65P, COL19A1, RP11-187E13.3, TSC22D1, RP11-463H24.1, PGGT1BP2, CUBNP2, NDUFS5P3, ZNF213, RP11-357J22.1, CTD-2503O16.1, RARRES2P2, CTD-2325K12.1, OR4U1P, SYPL1,
COL15A1, DOCK8-AS1, FAM166AP1, AC073065.3, RP11-168J5.2, CHMP4C, VTCN1, SHISAL2B, RP11-467J12.3, COX6B1P7, PGK2, RP1-263J7.2, RHBDD3, SLC14A2, TSSK6, RP11-95I19.2, MAGEE2, NUP42, RP11-323I14__A.1, RARRES2P8, ZNF705A, SMC1B, RP11-455G16.1, XIRP2, THBD,
TIPE3, COQ10A, ATP8A2P3, FAM177A1, FAM151A, RP11-475I24.7, H2BC26, AC156455.2, FAM47E, RP11-402K9.1, ANKS1B, OFD1P8Y, RP11-807H22.6, DUXA, NMNAT1, CH17-78J1.1, CTC-232H10.1, MSL3, RP11-445P17.5, ZC3H12B, TCP11L1, OR7G3, ACTN4P2, CNDP1, RP5-882O7.1

Transcription factor: DMRTC2 (DMRT like family C2)
